Exosc6
Mus musculus, miEAA, NPInter mature

microRNAs (7):
- mmu-miR-1960
- mmu-miR-703
- mmu-miR-1933-3p
- mmu-miR-9-3p
- mmu-miR-3470b
- mmu-miR-302c-3p
- mmu-miR-337-3p
